Disease: Eiken syndrome
Species: Homo sapiens
Database: Orphanet rare diseases and associated genes
Description: A rare, genetic, primary bone dysplasia syndrome characterized by multiple epiphyseal dysplasia, severely delayed ossification (mainly of the epiphyses, pubic symphysis, hands and feet), abnormal modeling of the bones in hands and feet, abnormal pelvis cartilage persistence, and mild growth retardation. Calcium, phosphate and vitamin D serum levels are typically within normal range, while parathyroid hormone serum levels are normal to slightly elevated. Oligodontia has been rarely associated.
Identifier: ORPHA:79106
Parent terms: is a Multiple metaphyseal dysplasia; is a Primary bone dysplasia with defective bone mineralization

Associated genes (1):
- PTH1R (parathyroid hormone 1 receptor): disease-causing germline mutation(s), PMID:15525660
